Organism: Homo sapiens
Source: Harmonizome dataset GeneRIF Biological Term Annotations
Set type: biological term
Association: gene-biological term associations from literature-supported statements describing functions of genes
Measurement: association by literature curation

Genes (171):
ADD3, ADNP, ADRA2A, ALDH4A1, AP4B1, AP4E1, AP4M1, APBB2, APOE, AQP4, ARHGAP4, ARID1B, ARPP21, ARX, ASMT, ATRX, ATXN1, AVPR2, BCKDHA, BCL11A, BDNF, BRWD3, C12orf57, CADPS2, CCDC22,
CCR5, CD8A, CDH15, CHAT, CLASP2, CLPB, CNTN2, COMT, COX20, CTLA4, CTNNB1, CXCL13, DCDC2, DDC, DDX11, DEAF1, DHFR, DMPK, DNMT3A, DPYD, DRD4, DYRK1A, EHMT1, EIF2S3, ELAVL1,
FAR1, FBXO28, FBXO31, FMN2, FMR1, GATAD2B, GCH1, GFAP, HCFC1, HDAC8, HERC2, HLA-DRB1, HMGB3, HNRNPU, HUWE1, IFNB1, IGF1, IGF1R, IGFBP3, IL18, IL1B, IL21, IL23A, IL6, IQSEC2,
JARID2, KDM5C, KIF4A, KIF5C, KIRREL3, KL, LAMA2, LARP7, LIN7A, MAGT1, MAN1B1, MAOA, MAPT, MBD5, MCM3AP, MECP2, MED23, METTL23, MIR137, MIR320A, MMP1, MMP2, MPO, MTCH1, MTNR1B,
MTR, MTRFR, MTRR, MYO18B, MYT1L, NCAM1, NEFL, NEWENTRY, NRXN1, NSDHL, NSUN2, OMG, PARP1, PAX6, PDE4D, PGAP2, PGM3, PIGT, POMK, POMT1, PQBP1, PRF1, PTCHD1, PTEN, PTPN22,
RBBP8, RBFOX1, ROBO1, RORA, S100B, SCN2A, SETD5, SLC16A2, SLC18A3, SLC2A9, SLC6A3, SLC6A4, SLC6A8, SMS, SNAP25, SNX14, SOX5, SPTAN1, STAT4, STXBP1, SYNGAP1, SZT2, TAF2, TLR1, TLR2,
TLR4, TNF, TPH2, TPO, TRAPPC9, TRPS1, TTI2, TUBB2B, TUSC3, TWIST1, USP9X, VCP, VHL, WASHC4, XYLT1, ZC3H14, ZC4H2, ZDHHC9, ZNF385D, ZNF407, ZNF674

Set: disability
